abolished polynucleotide 3'-phosphatase activity
Schizosaccharomyces pombe, PomBase single-locus phenotype annotations

A molecular function phenotype in which polynucleotide 3'-phosphatase activity is absent.

Identifier: FYPO:0002166
Synonyms: polynucleotide 3'-phosphatase activity abolished
Parent terms: is a abolished catalytic activity; is a abnormal polynucleotide 3'-phosphatase activity

Genes whose perturbation gives this phenotype (1):
- pnk1 (DNA kinase/phosphatase Pnk1): pnk1delta (deletion, Enzyme assay data) PMID:11729194
